Organism: Homo sapiens
Source: DisGeNET, curated associations
Class: Neoplastic Process

Associated genes (4):
- ETV6 (ETS variant transcription factor 6): score 0.36; CTD; 1 papers
- ABCB1 (ATP binding cassette subfamily B member 1): score 0.34; CTD; 1 papers
- HSPA5 (heat shock protein family A (Hsp70) member 5): score 0.30; CTD; 1 papers
- PON1 (paraoxonase 1): score 0.30; CTD; 1 papers

Disease: Hematopoietic Neoplasms
UMLS: C0376544
